Organism: Mus musculus
Source: Gene Ontology annotations
Aspect: biological process
Evidence codes: EXP inferred from experiment; IDA direct assay; IEA electronic annotation; IMP mutant phenotype; ISO sequence orthology

Genes annotated directly (9):
- Abi2 (abl interactor 2): involved in, IDA (occurs in glutamatergic synapse; occurs in hippocampal formation) PMID:15572692; IMP (occurs in glutamatergic synapse; occurs in hippocampal formation) PMID:15572692
- Dlg5 (discs large MAGUK scaffold protein 5): involved in, IDA (occurs in glutamatergic synapse; occurs in neocortex) PMID:25232112; IMP (occurs in glutamatergic synapse; occurs in neocortex) PMID:25232112
- Lama5 (laminin, alpha 5): involved in, IDA (occurs in glutamatergic synapse; occurs in hippocampal formation) PMID:29091766; IMP (occurs in glutamatergic synapse; occurs in hippocampal formation) PMID:29091766
- Nrp1 (neuropilin 1): involved in, IDA (occurs in glutamatergic synapse; occurs in cerebral cortex) PMID:16540575; IMP (occurs in glutamatergic synapse; occurs in cerebral cortex) PMID:16540575
- Dvl1 (dishevelled segment polarity protein 1): involved in, IDA (occurs in glutamatergic synapse; occurs in hippocampal formation) PMID:21670302; IMP (occurs in glutamatergic synapse; occurs in hippocampal formation) PMID:21670302
- Itga3 (integrin alpha 3): involved in, IDA (occurs in glutamatergic synapse; occurs in hippocampal formation) PMID:29091766; IMP (occurs in glutamatergic synapse; occurs in hippocampal formation) PMID:29091766
- Sptbn2 (spectrin beta, non-erythrocytic 2): involved in, IDA (occurs in parallel fiber to Purkinje cell synapse) PMID:22090485; IDA (occurs in glutamatergic synapse; occurs in cerebellum) PMID:22090485; IMP (occurs in parallel fiber to Purkinje cell synapse) PMID:22090485; IMP (occurs in glutamatergic synapse; occurs in cerebellum) PMID:22090485
- Wasf2 (WASP family, member 2): involved in, IDA (occurs in hippocampal formation) PMID:15673667; IMP (occurs in hippocampal formation) PMID:15673667
- Adam10 (a disintegrin and metallopeptidase domain 10): involved in, EXP (occurs in glutamatergic synapse; occurs in hippocampal formation) PMID:21123580; IDA (occurs in glutamatergic synapse; occurs in hippocampal formation) PMID:21123580

Genes annotated directly: involved in, ISO (7):
Septin7, Fzd9, Iqsec3, Stk38l, Stk38, Arhgap39, Cd44

Genes annotated directly: involved in, IEA (4):
Actn1, Dnm3, Homer1, Magi2

Genes annotated directly: involved in, ISO; IEA (4):
Cnksr2, Hip1r, Actr3, Wasl

Further genes annotated to more specific terms (134):
- Abl2 (ABL proto-oncogene 2, non-receptor tyrosine kinase)
- Actb (actin, beta)
- Actbl2 (actin, beta-like 2)
- Acte1 (actin, epsilon 1)
- Actg1 (actin, gamma, cytoplasmic 1)
- Actn2 (actinin alpha 2)
- Actn4 (actinin alpha 4)
- Adgrb1 (adhesion G protein-coupled receptor B1)
- Adgrl3 (adhesion G protein-coupled receptor L3)
- Afdn (afadin, adherens junction formation factor)
- Agrn (agrin)
- Apoe (apolipoprotein E)
- Arf1 (ARF GTPase 1)
- Arf6 (ARF GTPase 6)
- Arhgef7 (Rho guanine nucleotide exchange factor)
- Bcas2 (BCAS2 pre-mRNA processing factor)
- C1ql2 (complement component 1, q subcomponent-like 2)
- C1ql3 (C1q-like 3)
- Cadm1 (cell adhesion molecule 1)
- Camk2b (calcium/calmodulin-dependent protein kinase II, beta)
- Cdc42 (cell division cycle 42)
- Cdh2 (cadherin 2)
- Chrdl1 (chordin-like 1)
- Chrna7 (cholinergic receptor, nicotinic, alpha polypeptide 7)
- Chrnb1 (cholinergic receptor nicotinic beta 1 subunit)
- Cit (citron)
- Ckap5 (cytoskeleton associated protein 5)
- Cntnap1 (contactin associated protein-like 1)
- Cntnap2 (contactin associated protein-like 2)
- Colq (collagen like tail subunit of asymmetric acetylcholinesterase)
- Cpne6 (copine VI)
- Crk (Crk proto-oncogene, adaptor protein)
- Crkl (Crk like proto-oncogene, adaptor protein)
- Csmd2 (CUB and Sushi multiple domains 2)
- Ctnnd2 (catenin delta 2)
- Cttn (cortactin)
- Dbn1 (drebrin 1)
- Dbnl (drebrin-like)
- Dgkz (diacylglycerol kinase zeta)
- Dip2a (disco interacting protein 2 homolog A)
- Dlg1 (discs large MAGUK scaffold protein 1)
- Dlg2 (discs large MAGUK scaffold protein 2)
- Dlg3 (discs large MAGUK scaffold protein 3)
- Dlg4 (discs large MAGUK scaffold protein 4)
- Dlgap1 (DLG associated protein 1)
- Dnaja3 (DnaJ heat shock protein family (Hsp40) member A3)
- Dock10 (dedicator of cytokinesis 10)
- Dock7 (dedicator of cytokinesis 7)
- Enah (ENAH actin regulator)
- Epha5 (Eph receptor A5)
- Ephb1 (Eph receptor B1)
- Ephb2 (Eph receptor B2)
- Ephb3 (Eph receptor B3)
- Etv5 (ets variant 5)
- Ezr (ezrin)
- Farp1 (FERM, ARH/RhoGEF and pleckstrin domain protein 1)
- Frmpd4 (FERM and PDZ domain containing 4)
- Gabrb3 (GABRB3, gamma-aminobutyric acid type A receptor subunit beta 3)
- Gdnf (glial cell line derived neurotrophic factor)
- Git1 (GIT ArfGAP 1)
- Glrb (glycine receptor, beta subunit)
- Gphn (gephyrin)
- Gria2 (glutamate receptor, ionotropic, AMPA2 (alpha 2))
- Grin2a (glutamate receptor, ionotropic, NMDA2A (epsilon 1))
- Hdac6 (histone deacetylase 6)
- Hspa8 (heat shock protein family A (Hsp70) member 8)
- Htr1a (5-hydroxytryptamine (serotonin) receptor 1A)
- Igf1r (insulin-like growth factor I receptor)
- Ina (internexin neuronal intermediate filament protein, alpha)
- Insr (insulin receptor)
- Insyn1 (inhibitory synaptic factor 1)
- Ints6 (integrator complex subunit 6)
- Itgb1 (integrin beta 1 (fibronectin receptor beta))
- Itgb3 (integrin beta 3)
- Itpka (inositol 1,4,5-trisphosphate 3-kinase A)
- Kif2c (kinesin family member 2C)
- Lgmn (legumain)
- Lhfpl4 (lipoma HMGIC fusion partner-like protein 4)
- Lrp4 (low density lipoprotein receptor-related protein 4)
- Lrrc4 (leucine rich repeat containing 4)
- Lrrtm4 (leucine rich repeat transmembrane neuronal 4)
- Mpp2 (membrane protein, palmitoylated 2 (MAGUK p55 subfamily member 2))
- Mtmr2 (myotubularin related protein 2)
- Musk (muscle, skeletal, receptor tyrosine kinase)
- Myh10 (myosin, heavy polypeptide 10, non-muscle)
- Myo5b (myosin VB)
- Myo9a (myosin IXa)
- Nefh (neurofilament, heavy polypeptide)
- Nefl (neurofilament, light polypeptide)
- Nlgn1 (neuroligin 1)
- Nlgn2 (neuroligin 2)
- Nlgn3 (neuroligin 3)
- Nos1ap (nitric oxide synthase 1 (neuronal) adaptor protein)
- Nptx1 (neuronal pentraxin 1)
- Nrxn1 (neurexin I)
- Nrxn2 (neurexin II)
- Nrxn3 (neurexin III)
- Ntng2 (netrin G2)
- Ntrk3 (neurotrophic tyrosine kinase, receptor, type 3)
- Ophn1 (oligophrenin 1)
- Pak3 (p21 (RAC1) activated kinase 3)
- Pick1 (protein interacting with C kinase 1)
- Ppfia2 (protein tyrosine phosphatase, receptor type, f polypeptide (PTPRF), interacting protein (liprin), alpha 2)
- Ppp1r9a (protein phosphatase 1, regulatory subunit 9A)
- Prickle1 (prickle planar cell polarity protein 1)
- Prickle2 (prickle planar cell polarity protein 2)
- Prmt3 (protein arginine N-methyltransferase 3)
- Psd (pleckstrin and Sec7 domain containing)
- Pten (phosphatase and tensin homolog)
- Rac1 (Rac family small GTPase 1)
- Rac3 (Rac family small GTPase 3)
- Rapsn (receptor-associated protein of the synapse)
- Reln (reelin)
- Rer1 (retention in endoplasmic reticulum sorting receptor 1)
- Rock2 (Rho-associated coiled-coil containing protein kinase 2)
- Rph3a (rabphilin 3A)
- Sh3gl2 (SH3-domain GRB2-like 2)
- Shank1 (SH3 and multiple ankyrin repeat domains 1)
- Shank2 (SH3 and multiple ankyrin repeat domains 2)
- Shank3 (SH3 and multiple ankyrin repeat domains 3)
- Shisa7 (shisa family member 7)
- Sipa1l1 (signal-induced proliferation-associated 1 like 1)
- Slitrk3 (SLIT and NTRK-like family, member 3)
- Srcin1 (SRC kinase signaling inhibitor 1)
- Syngap1 (synaptic Ras GTPase activating protein 1 homolog (rat))
- Tanc1 (tetratricopeptide repeat, ankyrin repeat and coiled-coil containing 1)
- Tanc2 (tetratricopeptide repeat, ankyrin repeat and coiled-coil containing 2)
- Tmem108 (transmembrane protein 108)
- Trem2 (triggering receptor expressed on myeloid cells 2)
- Wnt7a (WNT family member 7A)
- Xlr4a (X-linked lymphocyte-regulated 4A)
- Xlr4b (X-linked lymphocyte-regulated 4B)
- Zdhhc12 (zinc finger, DHHC domain containing 12)
- Zfp365 (zinc finger protein 365)

GO term: postsynapse organization
A process that is carried out at the cellular level which results in the assembly, arrangement of constituent parts, or disassembly of a postsynapse.
Identifier: GO:0099173
Synonyms: postsynapse development; postsynapse organisation
Parent terms: is a cellular component organization; part of synapse organization
Child terms with annotated genes: postsynaptic membrane organization (35); dendritic spine organization (43); postsynapse assembly (24); postsynaptic specialization organization (55); postsynaptic cytoskeleton organization (35)
